GO term: tubulin complex
Species: Candida albicans SC5314
Database: Gene Ontology annotations
Description: A heterodimer of tubulins alpha and beta that constitutes the protomer for microtubule assembly.
Identifier: GO:0045298
Parent terms: is a protein-containing complex; part of cytoskeleton
Aspect: cellular component
Evidence codes: IGI genetic interaction; ISS sequence or structural similarity

Genes annotated directly (2):
- TUB1 (alpha-tubulin): part of, IGI with SGD:S000004550 PMID:9099874; ISS PMID:9099874
- TUB2 (beta-1 tubulin): part of, ISS PMID:3290053
